microRNA set: prostaglandin E receptor activity (GO:0004957)
Species: Homo sapiens
Database: miEAA, GO Annotations indirect mature

microRNAs (30):
hsa-miR-101-3p, hsa-miR-106b-5p, hsa-miR-148b-3p, hsa-miR-149-5p, hsa-miR-17-5p, hsa-miR-20a-5p, hsa-miR-20b-5p, hsa-miR-21-3p, hsa-miR-21-5p, hsa-miR-27b-5p, hsa-miR-32-5p, hsa-miR-4289, hsa-miR-4742-3p, hsa-miR-486-5p, hsa-miR-489-3p, hsa-miR-5003-3p, hsa-miR-514a-3p, hsa-miR-514b-3p, hsa-miR-515-5p, hsa-miR-519d-3p, hsa-miR-519d-5p, hsa-miR-519e-5p, hsa-miR-556-5p, hsa-miR-5695, hsa-miR-587,
hsa-miR-664a-3p, hsa-miR-6818-3p, hsa-miR-92a-3p, hsa-miR-92b-3p, hsa-miR-93-5p
